# phosphatidylinositol 3-kinase regulatory subunit binding

Organism: Macaca mulatta
Source: Gene Ontology annotations
Aspect: molecular function
Evidence codes: IBA biological aspect of ancestor; IEA electronic annotation

Binding to a regulatory subunit of phosphatidylinositol 3-kinase. The regulatory subunit associates with the catalytic subunit to regulate both its activity and subcellular location.

Genes annotated directly (2):
- PTPN13 (protein tyrosine phosphatase non-receptor type 13): enables, IBA; IEA
- PIK3AP1 (phosphoinositide-3-kinase adaptor protein 1): enables, IBA; IEA

Genes annotated directly: enables, IEA (7):
FBXL2, SACK1B, SACK1A, PIK3R2, PIK3R1, DAB2IP, CD2AP

Identifier: GO:0036312
Synonyms: PI3K regulatory subunit binding
Parent terms: is a phosphatidylinositol 3-kinase binding
